Bone Marrow-L2-Progenitor B
Homo sapiens, Enrichr library Azimuth 2023

Set type: marker genes of a cell type
Resource: https://azimuth.hubmapconsortium.org/

Genes (9):
BLNK, UMODL1, VPREB1, UHRF1, AGPS, MME, EBF1, DNTT, IGLL1
